Organism: Homo sapiens
Source: miEAA, miRPathDB GO Biological process mature

microRNAs (3):
hsa-miR-29c-3p, hsa-miR-29b-3p, hsa-miR-29a-3p

microRNA set: protein maturation
